Organism: Sus scrofa
Source: Gene Ontology annotations
Aspect: molecular function
Evidence codes: IBA biological aspect of ancestor; IEA electronic annotation; ISS sequence or structural similarity

Genes annotated directly (4):
- SFXN1 (sideroflexin 1): enables, ISS; IEA
- SFXN3 (sideroflexin 3): enables, IEA
- SLC1A4 (solute carrier family 1 member 4): enables, IBA; IEA
- SLC38A5 (solute carrier family 38 member 5): enables, IEA

GO term: L-serine transmembrane transporter activity
Enables the transfer of L-serine from one side of a membrane to the other. L-serine is the L-enantiomer of 2-amino-3-hydroxypropanoic acid.
Identifier: GO:0015194
Parent terms: is a L-amino acid transmembrane transporter activity
